# HCC-33

Organism: Homo sapiens
Source: Harmonizome dataset Sanger Dependency Map Cancer Cell Line Proteomics
Set type: cell line
Association: gene-cell line associations by differential expression of genes across cell lines
Measurement: protein expression by mass spectrometry

cell line derived from Small Cell Lung Carcinoma Tumour (Cell Model Passports, SIDM01071)

Higher abundance (98):
- GDE1 (glycerophosphodiester phosphodiesterase 1)
- DDX51 (DEAD-box helicase 51)
- LSM8 (LSM8 homolog, U6 small nuclear RNA associated)
- ZNF384 (zinc finger protein 384)
- CTPS1 (CTP synthase 1)
- CENPV (centromere protein V)
- PANK4 (pantothenate kinase 4 (inactive))
- RAD21 (RAD21 cohesin complex component)
- PRTFDC1 (phosphoribosyl transferase domain containing 1)
- SDF4 (stromal cell derived factor 4)
- RDH14 (retinol dehydrogenase 14)
- TMEM59 (transmembrane protein 59)
- SMC1A (structural maintenance of chromosomes 1A)
- CGNL1 (cingulin like 1)
- CBX3 (chromobox 3)
- SNRPA1 (small nuclear ribonucleoprotein polypeptide A')
- UBE2T (ubiquitin conjugating enzyme E2 T)
- CUL4A (cullin 4A)
- CDCA7L (cell division cycle associated 7 like)
- ENY2 (ENY2 transcription and export complex 2 subunit)
- IPO8 (importin 8)
- SMCHD1 (structural maintenance of chromosomes flexible hinge domain containing 1)
- TRPT1 (tRNA phosphotransferase 1)
- FYTTD1 (forty-two-three domain containing 1)
- SRSF1 (serine and arginine rich splicing factor 1)
- BUD31 (BUD31 spliceosome associated protein)
- TUBB2B (tubulin beta 2B class IIb)
- IGFBP2 (insulin like growth factor binding protein 2)
- HDAC7 (histone deacetylase 7)
- MRPS30 (mitochondrial ribosomal protein S30)
- PDS5A (PDS5 cohesin associated factor A)
- U2AF2 (U2 small nuclear RNA auxiliary factor 2)
- SRSF5 (serine and arginine rich splicing factor 5)
- SRSF6 (serine and arginine rich splicing factor 6)
- MRFAP1 (Morf4 family associated protein 1)
- C1orf159 (chromosome 1 open reading frame 159)
- DDX39B (DExD-box helicase 39B)
- SRSF7 (serine and arginine rich splicing factor 7)
- UBE3C (ubiquitin protein ligase E3C)
- CTBP1 (C-terminal binding protein 1)
- ACYP1 (acylphosphatase 1)
- PXMP2 (peroxisomal membrane protein 2)
- RFC2 (replication factor C subunit 2)
- IGFBPL1 (insulin like growth factor binding protein like 1)
- RBM26 (RNA binding motif protein 26)
- DNM1L (dynamin 1L)
- PYGL (glycogen phosphorylase L)
- GOLGA3 (golgin A3)
- CAP1 (cyclase associated actin cytoskeleton regulatory protein 1)
- PUF60 (poly(U) binding splicing factor 60)
- SRSF3 (serine and arginine rich splicing factor 3)
- LAMA2 (laminin subunit alpha 2)
- FCF1 (FCF1 rRNA-processing protein)
- CHAMP1 (chromosome alignment maintaining phosphoprotein 1)
- ZNF385A (zinc finger protein 385A)
- C1orf198 (chromosome 1 open reading frame 198)
- GTF2I (general transcription factor IIi)
- MAP7D3 (MAP7 domain containing 3)
- HMGN2 (high mobility group nucleosomal binding domain 2)
- ACTL6A (actin like 6A)
- MYO6 (myosin VI)
- NECAB2 (N-terminal EF-hand calcium binding protein 2)
- RBM25 (RNA binding motif protein 25)
- ERI3 (ERI1 exoribonuclease family member 3)
- RTN4RL2 (reticulon 4 receptor like 2)
- ANKLE2 (ankyrin repeat and LEM domain containing 2)
- POLR3E (RNA polymerase III subunit E)
- RLF (RLF zinc finger)
- PNISR (PNN interacting serine and arginine rich protein)
- ENO2 (enolase 2)
- GDI1 (GDP dissociation inhibitor 1)
- SRRT (serrate, RNA effector molecule)
- HNRNPA0 (heterogeneous nuclear ribonucleoprotein A0)
- PGAM5 (PGAM family member 5, mitochondrial serine/threonine protein phosphatase)
- ZMPSTE24 (zinc metallopeptidase STE24)
- HDAC2 (histone deacetylase 2)
- SMC3 (structural maintenance of chromosomes 3)
- USP5 (ubiquitin specific peptidase 5)
- GSK3B (glycogen synthase kinase 3 beta)
- DAAM1 (dishevelled associated activator of morphogenesis 1)
- TRIT1 (tRNA isopentenyltransferase 1)
- WBP11 (WW domain binding protein 11)
- RAPGEF2 (Rap guanine nucleotide exchange factor 2)
- DIS3 (DIS3 exosome endoribonuclease and 3'-5' exoribonuclease)
- NCBP1 (nuclear cap binding protein subunit 1)
- PQBP1 (polyglutamine binding protein 1)
- PPT1 (palmitoyl-protein thioesterase 1)
- PPDPF (pancreatic progenitor cell differentiation and proliferation factor)
- CALCOCO2 (calcium binding and coiled-coil domain 2)
- RFC5 (replication factor C subunit 5)
- VPS72 (vacuolar protein sorting 72 homolog)
- TAGLN3 (transgelin 3)
- B3GALT6 (beta-1,3-galactosyltransferase 6)
- PSIP1 (PC4 and SRSF1 interacting protein 1)
- RFC4 (replication factor C subunit 4)
- SAMD11 (sterile alpha motif domain containing 11)
- KDM1A (lysine demethylase 1A)
- EP400 (E1A binding protein p400)

Lower abundance (100):
ACADSB, AHNAK, AHSG, ALDH18A1, AMFR, ANXA2, AP2M1, ARHGAP36, ARPC1B, ASCC1, ATAD3A, ATAD3B, BAG2, BAIAP2, BCAT2, C12orf43, CAPNS1, CASP2, CAT, CPT1A, CYFIP1, DBH, DEPDC1B, DHODH, DNTTIP1,
ECH1, EEA1, ENDOD1, FNDC3A, GALE, GIPC2, GIT2, GLUD1, GMPPA, GNG5, GNPAT, GNPDA1, GPX8, GSTK1, HADHA, HOMER1, IER3IP1, IGSF1, IGSF8, IQGAP3, ISCU, ITGAV, ITSN2, KLF5, LAD1,
LYPLAL1, M6PR, MCU, MEX3B, MGAT2, MRPL22, MTFP1, MTND2P3, NAGA, NAT10, NDUFAF5, NEGR1-IT1, NFS1, NME3, OPA3, PALM2AKAP2, PEX14, PIBF1, PINX1, PKP3, PLOD1, PMM2, PNPT1, PTPRC, RHOC,
RNF103, RPAP2, RPS27L, RRBP1, SEC23A, SLC29A2, SNAP23, SPRYD4, SQSTM1, STXBP2, SUCLG2, SWAP70, TELO2, THBS3, TMOD3, TMT1A, TPP1, TRIM56, TSC22D1, TSR1, TUFM, VAV1, VMP1, WASF2, ZC3HAV1

Link: https://cellmodelpassports.sanger.ac.uk/passports/SIDM01071
